Gene set: ARFGEF1
Species: Homo sapiens
Database: Harmonizome dataset Pathway Commons Protein-Protein Interactions
Description: ADP-ribosylation factor guanine nucleotide-exchange factor 1 (brefeldin A-inhibited). ADP-ribosylation factors (ARFs) play an important role in intracellular vesicular trafficking. The protein encoded by this gene is involved in the activation of ARFs by accelerating replacement of bound GDP with GTP. It contains a Sec7 domain, which may be responsible for guanine-nucleotide exchange activity and also brefeldin A inhibition. [provided by RefSeq, Aug 2011] (NCBI Entrez Gene Database, 10565)
Link: http://www.ncbi.nlm.nih.gov/gene/10565
Set type: interacting protein
Association: protein-protein associations from low-throughput or high-throughput protein-protein interaction data
Measurement: association by data aggregation

Genes (693):
ABI1, ABR, ACAP2, ACSF2, ACSL1, ACSL3, ACSL4, ADRM1, AFG3L2, AGK, AGPS, AIFM1, AKAP8L, ALDH3A2, ANAPC7, ANKFY1, ANXA6, ANXA9, AP1S1, AP2A1, AP2A2, AP2B1, AP2M1, AP3B1, AP3D1,
AP3M1, AP3S1, APMAP, APPL2, ARAF, ARAP3, ARCN1, ARF6, ARFGEF2, ARFRP1, ARHGAP1, ARHGAP17, ARHGAP18, ARHGAP8, ARHGEF1, ARHGEF10L, ARHGEF2, ARHGEF26, ARL15, ARL2, ARL5A, ARL6IP1, ARL8B, ATAD3A, ATAD3B,
ATG3, ATP1A1, ATP1B3, ATP2A2, ATP2B1, ATP2B4, ATP5F1A, ATP5F1B, ATP5F1C, ATP5PB, ATP5PF, ATP5PO, ATP6V0C, ATP6V1A, ATP6V1B2, ATP6V1C2, ATP6V1D, ATP6V1E1, ATP6V1H, ATR, ATXN10, AUP1, B3GNT1, BAIAP2, BCAP31,
BIN1, BLOC1S1, BLOC1S2, BLOC1S4, BNIP1, BTRC, CAB39, CAD, CALM1, CALR, CANX, CAPRIN1, CASK, CCNC, CDC23, CDC42, CDC42BPB, CDC42BPG, CDC42SE2, CDIPT, CDK1, CDK11A, CDK19, CDK5, CERS1,
CHEK1, CHMP6, CHP1, CIB1, CIP2A, CISD2, CKAP5, CLASP2, CLCC1, CLCN7, CLN5, CLPB, CLPTM1, CLPX, CLTA, CNTNAP1, COG3, COG4, COG5, COMT, COPA, COPB1, COPB2, COPE, COPZ1,
CPLX1, CSNK1D, CSNK2A2, CSTF1, CTSA, CUL1, CUX1, CYB5R1, CYB5R3, CYP51A1, DAGLB, DCTN2, DDB1, DDOST, DDX20, DGKQ, DHCR7, DHRS7, DHRS7B, DIAPH1, DNAJA1, DNAJA2, DNAJB12, DNM1L, DOCK1,
DOCK5, DOP1B, DPM1, DPY30, DTNBP1, DUSP3, DYNC1H1, DYNC1I2, DYNC1LI1, DYNC1LI2, DYNLL1, DYNLRB1, ECSIT, EGFR, EHD1, EHD4, ELMO3, EMD, EPB41L2, EPB41L5, EPHB2, EPHX1, ERBB3, ERBIN, ERGIC1,
ERGIC2, ERLIN2, ESYT1, ESYT2, EXOC1, EXOC2, EXOC3, EXOC4, EXOC5, EXOC6, EXOC7, EXOC8, EXPH5, FAF2, FANCD2, FAR1, FASTKD4, FBL, FBXW11, FDFT1, FERMT1, FGD3, FGD4, FIG4, FKBP2,
FLII, FNBP1L, GADD45GIP1, GALC, GAPVD1, GBA1, GBF1, GCN1, GDI2, GDPD1, GLUD1, GM2A, GNA11, GNAQ, GNPAT, GOLGA2, GOLGA7, GOLIM4, GOLPH3, GOLPH3L, GOLT1B, GOPC, GOSR1, GOSR2, GPAT4,
GPRC5A, GRTP1, GSK3B, GTPBP1, HACD3, HADHA, HADHB, HAUS1, HAUS3, HAX1, HEATR1, HECTD1, HGS, HIP1, HIP1R, HLA-B, HLA-C, HM13, HNF4A, HOOK1, HOOK2, HSD17B12, HSPA1B, HSPA8, HSPD1,
HTT, HUWE1, ILK, IPO7, IPO8, IPO9, IRF9, IST1, ITPK1, JAK1, KANK1, KHDRBS1, KIF11, KIF21A, KIF5B, KLC1, KLC2, KLC4, KLHDC2, KNTC1, KPNA2, LAMP1, LAMP2, LAMTOR3, LANCL1,
LEMD3, LETM1, LIN7C, LMAN2, LMBR1, LPCAT1, LRBA, LRPPRC, LRRC59, LSG1, LYN, MAD2L1, MAP1S, MAP2K2, MAP2K3, MAP2K4, MAPK1, MAPK13, MAPK14, MAPK3, MAPK8, MAPKAPK2, MCM2, MDN1, MED12,
MED13, MED13L, MED14, MED15, MED16, MED17, MED20, MED23, MED24, MED25, MED26, MED27, MED29, MED4, MED8, MED9, MOB1B, MOGS, MON2, MOSPD2, MTDH, MTOR, MTX1, MVB12A, MVP,
MYCBP, MYO6, MYO9B, MYOF, NAAA, NAGLU, NAPA, NAPG, NCAPG, NCLN, NCSTN, NDUFS2, NDUFS3, NEDD1, NEDD8, NEK6, NEK9, NEU1, NF1, NF2, NIBAN2, NIPSNAP1, NKIRAS2, NLRX1, NOMO1,
NOP58, NRAS, NSDHL, NSF, NUCLEOLIN, NUDC, NUP205, NUP210, NUP62, NUP93, OSBP, OSBPL11, OSBPL3, OSBPL8, OXSR1, PACSIN2, PCTP, PCYOX1, PDCD4, PDE3A, PDS5A, PDS5B, PDZD8, PGAM5, PGRMC1,
PGRMC2, PHGDH, PHLDA2, PHLDA3, PICK1, PIK3R1, PIK3R4, PIKFYVE, PIP4P1, PITPNA, PITPNM1, PLA2G4A, PLEK2, PLEKHA1, PLEKHF2, PLIN3, PMF1, POLR2A, POLR2B, PPM1B, PPP1CA, PPP1CC, PPP2R1B, PPP2R2A, PPP2R5E,
PPP6C, PPT1, PREB, PRKAA1, PRKAB1, PRKACA, PRKAG1, PRKAR1A, PRKAR2A, PRKDC, PSAP, PSEN1, PSMC6, PTGES2, PTK2, PTK2B, PTOV1, PTP4A1, PTP4A3, PTPN1, PTPN6, PTPN9, PYCR2, RAB11A, RAB13,
RAB14, RAB18, RAB1A, RAB1B, RAB20, RAB21, RAB25, RAB2A, RAB35, RAB3GAP2, RAB43, RAB4A, RAB5A, RAB5B, RAB5C, RAB6A, RAB7A, RAB8A, RAB9A, RABL2A, RAC1, RAD23B, RAI14, RALA, RALB,
RANBP1, RANBP2, RANGAP1, RAP1A, RAP1GDS1, RAP2B, RB1, RBX1, RDH11, RDH13, REPS1, RFC3, RHEB, RHOA, RHOF, RHOG, RHOT1, RHOT2, RIC8A, RIN1, RINT1, RMND1, ROCK1, RPL14, RPL3,
RPN1, RPS6KA1, RPS6KA3, RPS6KA4, RPS6KA5, RRAS, RRAS2, RSU1, RTN3, RTN4, RUFY1, RUVBL1, SACM1L, SCAMP1, SCAMP2, SCAMP3, SCAMP4, SCARB2, SCCPDH, SCFD1, SCFD2, SCHIP1, SCO2, SCYL1, SDF4,
SEC22B, SEC31A, SEC61A1, SEC61B, SEC61G, SEL1L, SELENBP1, SEPTIN10, SEPTIN11, SEPTIN2, SEPTIN7, SEPTIN8, SEPTIN9, SFT2D2, SGK3, SGPL1, SH2D3A, SH3BP1, SH3GL2, SH3GLB1, SH3GLB2, SHD, SIGMAR1, SKP1, SLC25A3,
SLC25A5, SLC27A4, SLC30A9, SLC3A2, SLC7A5, SLIRP, SMAD2, SMAD4, SMC1A, SMC3, SMC4, SNAP23, SNAP29, SNAPIN, SNF8, SNTB2, SNX1, SNX12, SNX13, SNX14, SNX15, SNX17, SNX2, SNX27, SNX3,
SNX4, SNX5, SNX6, SNX7, SNX8, SNX9, SPAG5, SPC25, SPTLC1, SPTLC2, SRP68, SRP72, SRPRB, SSB, STAM, STARD7, STAT1, STAT3, STAT5A, STAT5B, STAT6, STEAP3, STK38, STK39, STOML2,
STT3A, STT3B, STX12, STX17, STX18, STX3, STX4, STX5, STX7, STXBP2, STXBP3, SUCLA2, SYK, SYNJ2BP, TAGLN2, TAOK1, TAOK3, TAP1, TAP2, TBC1D1, TBC1D10B, TBC1D15, TBC1D17, TBC1D4, TBC1D9B,
TBCD, TELO2, TFRC, TGFBRAP1, TIMM50, TJP2, TLN1, TM9SF1, TM9SF4, TMED1, TMED9, TMEM161A, TMEM192, TMX1, TNFAIP8, TNK1, TNPO1, TOMM70, TOR1AIP1, TRAFD1, TRAP1, TRAPPC3, TRAPPC4, TRAPPC5, TRIM28,
TRIP13, TSC1, TSG101, TTC19, TTI1, TUBA1B, TUBA1C, TUBB4B, TUBGCP2, TUFM, TXLNA, UBC, UBE3C, UNC45A, UNC93B1, URGCP, USE1, USO1, USP9X, VAC14, VAMP3, VAPA, VAPB, VASP, VAT1,
VCL, VCP, VPS11, VPS16, VPS18, VPS25, VPS26A, VPS28, VPS29, VPS33A, VPS33B, VPS35, VPS36, VPS37B, VPS39, VPS45, VPS51, VPS52, VRK1, VTA1, WASH2P, WASHC4, WASHC5, WDFY1, WDFY3,
WLS, WRNIP1, XPO1, XPO4, XPO5, XPO7, XPOT, YIF1A, YKT6, YME1L1, YWHAB, YWHAE, YWHAG, YWHAQ, YWHAZ, ZFPL1, ZW10, ZWILCH
